Gene set: kpna3
Organism: Homo sapiens
Source: Harmonizome dataset GeneRIF Biological Term Annotations
Set type: biological term
Association: gene-biological term associations from literature-supported statements describing functions of genes
Measurement: association by literature curation
karyopherin alpha 3 (importin alpha 4). The transport of molecules between the nucleus and the cytoplasm in eukaryotic cells is mediated by the nuclear pore complex (NPC), which consists of 60-100 proteins. Small molecules (up to 70 kD) can pass through the nuclear pore by nonselective diffusion while larger molecules are transported by an active process. The protein encoded by this gene belongs to the importin alpha family, and is involved in nuclear protein import. [provided by RefSeq, Jan 2009] (NCBI Entrez Gene Database, 3839)

Genes (2):
- KPNA3 (karyopherin subunit alpha 3)
- IPO5 (importin 5)
